Organism: Homo sapiens
Source: singleCellBase
Tissue: Esophagus

Markers, PMID 31892341 (1):
APOE

Markers, PMID 33293583 (2):
CD163, CD274

Cell type: Macrophages, Esophagus
Papers: scRNA-seq assessment of the Human lung, spleen, and esophagus tissue stability after cold preservation | Immune suppressive landscape in the Human esophageal squamous cell carcinoma microenvironment
